# Osteoporosis

Organism: Homo sapiens
Source: Comparative Toxicogenomics Database

Marker or mechanism genes (59):
- ACTG1 (actin gamma 1): PMID 18924182
- ADCY5 (adenylate cyclase 5): PMID 18029912
- ANTXR2 (ANTXR cell adhesion molecule 2): PMID 12973667
- ANXA2 (annexin A2): PMID 18924182
- ATIC (5-aminoimidazole-4-carboxamide ribonucleotide formyltransferase/IMP cyclohydrolase): PMID 18924182
- BMP4 (bone morphogenetic protein 4): PMID 36453845
- CA2 (carbonic anhydrase 2): PMID 18924182
- CALCR (calcitonin receptor): OMIM 166710
- CAP1 (cyclase associated actin cytoskeleton regulatory protein 1): PMID 18924182
- CCT2 (chaperonin containing TCP1 subunit 2): PMID 18924182
- CLEC11A (C-type lectin domain containing 11A): PMID 27976999
- COL1A1 (collagen type I alpha 1 chain): OMIM 166710
- COL1A2 (collagen type I alpha 2 chain): OMIM 166710
- CYP19A1 (cytochrome P450 family 19 subfamily A member 1): PMID 20723554
- CYP24A1 (cytochrome P450 family 24 subfamily A member 1): PMID 22337913
- DAAM2 (dishevelled associated activator of morphogenesis 2): PMID 30598549
- ENO1 (enolase 1): PMID 18924182
- FGA (fibrinogen alpha chain): PMID 18924182
- FGB (fibrinogen beta chain): PMID 18924182
- GAPDH (glyceraldehyde-3-phosphate dehydrogenase): PMID 18924182
- GORAB (golgin, RAB6 interacting): PMID 18997784
- GPC6 (glypican 6): PMID 28869591
- GPD2 (glycerol-3-phosphate dehydrogenase 2): PMID 18924182
- GPX1 (glutathione peroxidase 1): PMID 18924182
- GSN (gelsolin): PMID 18924182
- IDH2 (isocitrate dehydrogenase (NADP(+)) 2): PMID 18924182
- IL6 (interleukin 6): PMID 15995586
- IL6R (interleukin 6 receptor): PMID 15995586
- KL (klotho): PMID 9363890
- LRP5 (LDL receptor related protein 5): OMIM 601884
- MGLL (monoglyceride lipase): PMID 18924182
- OXCT1 (3-oxoacid CoA-transferase 1): PMID 18924182
- P4HB (prolyl 4-hydroxylase subunit beta): PMID 18924182
- PARK7 (Parkinsonism associated deglycase): PMID 18924182
- PDLIM4 (PDZ and LIM domain 4): OMIM 166710
- PGLS (6-phosphogluconolactonase): PMID 18924182
- PKM (pyruvate kinase M1/2): PMID 18924182
- PLEK (pleckstrin): PMID 18924182
- PNP (purine nucleoside phosphorylase): PMID 18924182
- POMC (proopiomelanocortin): PMID 19153526, 3017235, 4367732, 6143199, 6254450
- PRDX3 (peroxiredoxin 3): PMID 18924182
- PSMA2 (proteasome 20S subunit alpha 2): PMID 18924182
- PSMA5 (proteasome 20S subunit alpha 5): PMID 18924182
- RAB7B (RAB7B, member RAS oncogene family): PMID 18924182
- REN (renin): PMID 18847324
- RSU1 (Ras suppressor protein 1): PMID 18924182
- SOD2 (superoxide dismutase 2): PMID 18924182
- TGFB1 (transforming growth factor beta 1): PMID 12706579
- TLN1 (talin 1): PMID 18924182
- TNFRSF11B (TNF receptor superfamily member 11b): PMID 17667143
- TPI1 (triosephosphate isomerase 1): PMID 18924182
- TPM4 (tropomyosin 4): PMID 18924182
- TUBA1B (tubulin alpha 1b): PMID 18924182
- TUBA1C (tubulin alpha 1c): PMID 18924182
- U2AF1 (U2 small nuclear RNA auxiliary factor 1): PMID 18924182
- VCL (vinculin): PMID 18924182
- WDR1 (WD repeat domain 1): PMID 18924182
- WNT1 (Wnt family member 1): OMIM 615221
- ZDHHC13 (zDHHC palmitoyltransferase 13): PMID 20548961

Therapeutic target genes (4):
- PTH (parathyroid hormone): PMID 15710971, 17317460, 17882678, 19578808, 21306167
- METTL3 (methyltransferase 3, N6-adenosine-methyltransferase complex catalytic subunit): PMID 40716628
- TNFSF11 (TNF superfamily member 11): PMID 17882678
- LTF (lactotransferrin): PMID 16648989, 16936800

Identifier: MESH:D010024
